microRNA set: positive regulation of myeloid dendritic cell cytokine production (GO:0002735)
Species: Mus musculus
Database: miEAA, GO Annotations indirect mature

microRNAs (25):
mmu-miR-466d-5p, mmu-miR-466i-5p, mmu-miR-511-3p, mmu-miR-466e-5p, mmu-miR-3572-3p, mmu-miR-1198-5p, mmu-miR-466f-3p, mmu-miR-466q, mmu-miR-1187, mmu-miR-466i-3p, mmu-miR-1b-5p, mmu-miR-466k, mmu-miR-709, mmu-miR-329-3p, mmu-miR-467f, mmu-miR-3058-5p, mmu-miR-466p-5p, mmu-miR-466l-5p, mmu-miR-298-5p, mmu-miR-5113, mmu-miR-546, mmu-miR-17-5p, mmu-miR-362-3p, mmu-miR-466a-5p, mmu-miR-34b-5p
